Gene set: ebi3
Species: Homo sapiens
Database: Harmonizome dataset GeneRIF Biological Term Annotations
Description: Epstein-Barr virus induced 3. This gene was identified by its induced expression in B lymphocytes in response Epstein-Barr virus infection. It encodes a secreted glycoprotein belonging to the hematopoietin receptor family, and heterodimerizes with a 28 kDa protein to form interleukin 27 (IL-27). IL-27 regulates T cell and inflammatory responses, in part by activating the Jak/STAT pathway of CD4+ T cells. [provided by RefSeq, Sep 2008] (NCBI Entrez Gene Database, 10148)
Set type: biological term
Association: gene-biological term associations from literature-supported statements describing functions of genes
Measurement: association by literature curation

Genes (5):
- IL12A (interleukin 12A)
- EBI3 (Epstein-Barr virus induced 3)
- FOXP3 (forkhead box P3)
- IL27 (interleukin 27)
- IL12B (interleukin 12B)
